ATRACURIUM BESYLATE
Homo sapiens, DGIdb

Targets (6):
- AR (androgen receptor): DTC
- CHRNA1 (cholinergic receptor nicotinic alpha 1 subunit): inhibitor; ChEMBL
- CHRNB1 (cholinergic receptor nicotinic beta 1 subunit): inhibitor; ChEMBL
- CHRND (cholinergic receptor nicotinic delta subunit): inhibitor; ChEMBL
- CHRNE (cholinergic receptor nicotinic epsilon subunit): inhibitor; ChEMBL
- CHRNG (cholinergic receptor nicotinic gamma subunit): inhibitor; ChEMBL
